# GO0000122 negative regulation of transcription from rna polymerase ii promoter

Organism: Rattus norvegicus
Source: miEAA, miRWalk GO mature

microRNAs (30):
- rno-let-7a-5p
- rno-miR-1-3p
- rno-miR-127-3p
- rno-miR-132-3p
- rno-miR-145-5p
- rno-miR-146a-5p
- rno-miR-18a-5p
- rno-miR-199a-5p
- rno-miR-200a-3p
- rno-miR-200b-3p
- rno-miR-200c-3p
- rno-miR-206-3p
- rno-miR-21-5p
- rno-miR-214-3p
- rno-miR-221-3p
- rno-miR-222-3p
- rno-miR-23b-3p
- rno-miR-27a-3p
- rno-miR-27b-3p
- rno-miR-30a-5p
- rno-miR-30b-5p
- rno-miR-30c-5p
- rno-miR-30d-5p
- rno-miR-30e-5p
- rno-miR-31a-5p
- rno-miR-34a-5p
- rno-miR-429
- rno-miR-494-3p
- rno-miR-499-5p
- rno-miR-9a-5p
